Organism: Homo sapiens
Source: Enrichr library HuBMAP ASCTplusB augmented 2022
Set type: marker genes of a cell type
Resource: https://hubmapconsortium.github.io/ccf-asct-reporter/

Genes (103):
- ABCC12 (ATP binding cassette subfamily C member 12)
- AIFM3 (AIF family member 3)
- AK5 (adenylate kinase 5)
- ANGPT1 (angiopoietin 1)
- ANKRD34C (ankyrin repeat domain 34C)
- ANO3 (anoctamin 3)
- ASIC2 (acid sensing ion channel subunit 2)
- C1QL3 (complement C1q like 3)
- C3orf80 (chromosome 3 open reading frame 80)
- C4orf50 (chromosome 4 open reading frame 50)
- CA7 (carbonic anhydrase 7)
- CABP1 (calcium binding protein 1)
- CACNG3 (calcium voltage-gated channel auxiliary subunit gamma 3)
- CAMK2A (calcium/calmodulin dependent protein kinase II alpha)
- CARTPT (CART prepropeptide)
- CBLN2 (cerebellin 2 precursor)
- CBLN4 (cerebellin 4 precursor)
- CCDC85A (coiled-coil domain containing 85A)
- CCK (cholecystokinin)
- CHRM1 (cholinergic receptor muscarinic 1)
- CLEC2L (C-type lectin domain family 2 member L)
- CPNE6 (copine 6)
- CPNE9 (copine family member 9)
- CREG2 (cellular repressor of E1A stimulated genes 2)
- CRYM (crystallin mu)
- CTXN3 (cortexin 3)
- DDN (dendrin)
- DLGAP2 (DLG associated protein 2)
- DRD1 (dopamine receptor D1)
- EIF4E1B (eukaryotic translation initiation factor 4E family member 1B)
- ETNPPL (ethanolamine-phosphate phospho-lyase)
- FAM163B (family with sequence similarity 163 member B)
- FRMPD4 (FERM and PDZ domain containing 4)
- GABRA1 (gamma-aminobutyric acid type A receptor subunit alpha1)
- GABRA4 (gamma-aminobutyric acid type A receptor subunit alpha4)
- GABRB2 (gamma-aminobutyric acid type A receptor subunit beta2)
- GABRD (gamma-aminobutyric acid type A receptor subunit delta)
- GABRG1 (gamma-aminobutyric acid type A receptor subunit gamma1)
- GALNTL5 (polypeptide N-acetylgalactosaminyltransferase like 5)
- GDA (guanine deaminase)
- GJB6 (gap junction protein beta 6)
- GPR22 (G protein-coupled receptor 22)
- HCN1 (hyperpolarization activated cyclic nucleotide gated potassium channel 1)
- HLF (HLF transcription factor, PAR bZIP family member)
- HS6ST3 (heparan sulfate 6-O-sulfotransferase 3)
- HTR1E (5-hydroxytryptamine receptor 1E)
- HTR2A (5-hydroxytryptamine receptor 2A)
- HTR5A (5-hydroxytryptamine receptor 5A)
- KCNC2 (potassium voltage-gated channel subfamily C member 2)
- KCNS2 (potassium voltage-gated channel modifier subfamily S member 2)
- KCNT1 (potassium sodium-activated channel subfamily T member 1)
- KLK7 (kallikrein related peptidase 7)
- KRT222 (keratin 222)
- LL0XNC01-16G2.1
- LRIG1 (leucine rich repeats and immunoglobulin like domains 1)
- LRTM2 (leucine rich repeat transmembrane protein 2)
- MCHR2 (melanin concentrating hormone receptor 2)
- MEPE (matrix extracellular phosphoglycoprotein)
- MYBPC1 (myosin binding protein C1)
- NAPB (NSF attachment protein beta)
- NECAB1 (N-terminal EF-hand calcium binding protein 1)
- NEUROD6 (neuronal differentiation 6)
- NGB (neuroglobin)
- NPM2 (nucleophosmin/nucleoplasmin 2)
- NTSR2 (neurotensin receptor 2)
- OPALIN (oligodendrocytic myelin paranodal and inner loop protein)
- OR14I1 (olfactory receptor family 14 subfamily I member 1)
- OR2L13 (olfactory receptor family 2 subfamily L member 13)
- PABPC1L2B (poly(A) binding protein cytoplasmic 1 like 2B)
- PACSIN1 (protein kinase C and casein kinase substrate in neurons 1)
- PHF24 (PHD finger protein 24)
- PHYHIP (phytanoyl-CoA 2-hydroxylase interacting protein)
- PLPP3 (phospholipid phosphatase 3)
- RAPGEF4 (Rap guanine nucleotide exchange factor 4)
- RASGRF1 (Ras protein specific guanine nucleotide releasing factor 1)
- RP11-707M1.1
- RPH3A (rabphilin 3A)
- RPSAP69 (ribosomal protein SA pseudogene 69)
- RXFP1 (relaxin family peptide receptor 1)
- SCN2B (sodium voltage-gated channel beta subunit 2)
- SDR16C5 (short chain dehydrogenase/reductase family 16C member 5)
- SERPINI1 (serpin family I member 1)
- SERTM1 (serine rich and transmembrane domain containing 1)
- SLC17A7 (solute carrier family 17 member 7)
- SLC60A1 (solute carrier family 60 member 1)
- SLC6A7 (solute carrier family 6 member 7)
- SMIM43 (small integral membrane protein 43)
- SMOC1 (SPARC related modular calcium binding 1)
- SNAPC5P1 (small nuclear RNA activating complex polypeptide 5 pseudogene 1)
- SNCB (synuclein beta)
- SOHLH1 (spermatogenesis and oogenesis specific basic helix-loop-helix 1)
- SOWAHA (sosondowah ankyrin repeat domain family member A)
- SSTR3 (somatostatin receptor 3)
- SV2B (synaptic vesicle glycoprotein 2B)
- SYN2 (synapsin II)
- SYNPR (synaptoporin)
- TAFA1 (TAFA chemokine like family member 1)
- TCEAL6 (transcription elongation factor A like 6)
- TESPA1 (thymocyte expressed, positive selection associated 1)
- VIP (vasoactive intestinal peptide)
- VSNL1 (visinin like 1)
- VXN (vexin)
- WIF1 (Wnt inhibitory factor 1)

Gene set: Inh L1-5 VIP SMOC1 - Brain
